Disease: Hallux Rigidus
Species: Rattus norvegicus
Database: Rat Genome Database disease ontology annotations
Description: A condition caused by degenerative arthritis (see OSTEOARTHRITIS) of the METATARSOPHALANGEAL JOINT of the great toe and characterized by pain and limited dorsiflexion, but relatively unrestricted plantar flexion.
Identifier: DOID:9000929
Parent terms: is a arthropathy; is a Foot Deformities, Acquired
Evidence codes: ISO sequence orthology

Genes annotated directly (1):
- Alpl (alkaline phosphatase, biomineralization associated): ISO from ClinVar PMID:15135428
